negative regulation of RNA biosynthetic process
Homo sapiens, miEAA, miRPathDB GO Biological process mature

microRNAs (216):
hsa-let-7a-3p, hsa-let-7b-3p, hsa-let-7c-3p, hsa-let-7f-1-3p, hsa-let-7f-2-3p, hsa-let-7g-3p, hsa-miR-100-5p, hsa-miR-101-3p, hsa-miR-103a-3p, hsa-miR-106a-5p, hsa-miR-106b-5p, hsa-miR-107, hsa-miR-1179, hsa-miR-1181, hsa-miR-1185-1-3p, hsa-miR-1185-2-3p, hsa-miR-1207-5p, hsa-miR-125a-5p, hsa-miR-125b-5p, hsa-miR-128-1-5p, hsa-miR-130a-3p, hsa-miR-130b-3p, hsa-miR-1343-5p, hsa-miR-135a-5p, hsa-miR-135b-5p,
hsa-miR-138-5p, hsa-miR-140-5p, hsa-miR-141-3p, hsa-miR-144-3p, hsa-miR-144-5p, hsa-miR-145-5p, hsa-miR-146a-5p, hsa-miR-148a-3p, hsa-miR-149-5p, hsa-miR-153-3p, hsa-miR-155-5p, hsa-miR-15a-5p, hsa-miR-15b-5p, hsa-miR-16-1-3p, hsa-miR-16-5p, hsa-miR-17-5p, hsa-miR-181a-5p, hsa-miR-181b-5p, hsa-miR-181c-5p, hsa-miR-182-5p, hsa-miR-183-5p, hsa-miR-184, hsa-miR-185-5p, hsa-miR-186-5p, hsa-miR-18a-5p,
hsa-miR-190a-3p, hsa-miR-193b-3p, hsa-miR-195-5p, hsa-miR-196b-5p, hsa-miR-198, hsa-miR-19a-3p, hsa-miR-19b-3p, hsa-miR-200a-3p, hsa-miR-200a-5p, hsa-miR-200b-3p, hsa-miR-200c-3p, hsa-miR-203a-3p, hsa-miR-204-5p, hsa-miR-205-5p, hsa-miR-20a-5p, hsa-miR-20b-5p, hsa-miR-21-5p, hsa-miR-210-3p, hsa-miR-2110, hsa-miR-212-3p, hsa-miR-214-3p, hsa-miR-218-5p, hsa-miR-219a-5p, hsa-miR-22-3p, hsa-miR-221-3p,
hsa-miR-222-3p, hsa-miR-223-3p, hsa-miR-2277-5p, hsa-miR-23a-3p, hsa-miR-25-3p, hsa-miR-26a-5p, hsa-miR-27a-3p, hsa-miR-27b-3p, hsa-miR-296-3p, hsa-miR-29a-3p, hsa-miR-29b-3p, hsa-miR-29c-3p, hsa-miR-300, hsa-miR-301a-3p, hsa-miR-301b-3p, hsa-miR-30a-3p, hsa-miR-30b-5p, hsa-miR-30c-5p, hsa-miR-31-5p, hsa-miR-3148, hsa-miR-3150a-3p, hsa-miR-3175, hsa-miR-3177-3p, hsa-miR-320b, hsa-miR-324-3p,
hsa-miR-324-5p, hsa-miR-339-3p, hsa-miR-33a-5p, hsa-miR-33b-5p, hsa-miR-342-5p, hsa-miR-34a-3p, hsa-miR-34a-5p, hsa-miR-34b-5p, hsa-miR-34c-5p, hsa-miR-3609, hsa-miR-3666, hsa-miR-3680-3p, hsa-miR-369-5p, hsa-miR-3692-3p, hsa-miR-376c-3p, hsa-miR-378a-3p, hsa-miR-381-3p, hsa-miR-3973, hsa-miR-410-3p, hsa-miR-423-5p, hsa-miR-424-5p, hsa-miR-4260, hsa-miR-429, hsa-miR-4295, hsa-miR-4325,
hsa-miR-4423-3p, hsa-miR-4467, hsa-miR-448, hsa-miR-449a, hsa-miR-450a-2-3p, hsa-miR-450b-5p, hsa-miR-452-5p, hsa-miR-454-3p, hsa-miR-4651, hsa-miR-4664-5p, hsa-miR-4666a-3p, hsa-miR-4667-5p, hsa-miR-4671-5p, hsa-miR-4700-5p, hsa-miR-4756-5p, hsa-miR-486-3p, hsa-miR-488-5p, hsa-miR-491-5p, hsa-miR-493-3p, hsa-miR-494-3p, hsa-miR-495-3p, hsa-miR-497-5p, hsa-miR-505-5p, hsa-miR-507, hsa-miR-519a-3p,
hsa-miR-519b-3p, hsa-miR-519c-3p, hsa-miR-524-5p, hsa-miR-548aa, hsa-miR-548ac, hsa-miR-548ae-3p, hsa-miR-548ah-3p, hsa-miR-548ah-5p, hsa-miR-548aj-3p, hsa-miR-548am-3p, hsa-miR-548ap-3p, hsa-miR-548aq-3p, hsa-miR-548at-3p, hsa-miR-548ay-3p, hsa-miR-548bb-3p, hsa-miR-548d-3p, hsa-miR-548h-3p, hsa-miR-548j-3p, hsa-miR-548t-3p, hsa-miR-548x-3p, hsa-miR-548z, hsa-miR-557, hsa-miR-5572, hsa-miR-5681a, hsa-miR-5682,
hsa-miR-5701, hsa-miR-582-5p, hsa-miR-590-5p, hsa-miR-605-3p, hsa-miR-608, hsa-miR-6126, hsa-miR-615-3p, hsa-miR-618, hsa-miR-629-5p, hsa-miR-630, hsa-miR-6512-5p, hsa-miR-656-3p, hsa-miR-663a, hsa-miR-664a-3p, hsa-miR-6716-3p, hsa-miR-6731-5p, hsa-miR-675-5p, hsa-miR-6756-5p, hsa-miR-6763-5p, hsa-miR-6766-5p, hsa-miR-6814-3p, hsa-miR-6820-5p, hsa-miR-6825-5p, hsa-miR-6872-5p, hsa-miR-6878-5p,
hsa-miR-6885-5p, hsa-miR-708-5p, hsa-miR-744-5p, hsa-miR-7844-5p, hsa-miR-7849-3p, hsa-miR-8085, hsa-miR-877-5p, hsa-miR-9-3p, hsa-miR-9-5p, hsa-miR-92a-1-5p, hsa-miR-92a-2-5p, hsa-miR-92a-3p, hsa-miR-93-5p, hsa-miR-935, hsa-miR-939-5p, hsa-miR-98-3p
